# Tropical Spastic Paraparesis

Organism: Homo sapiens
Source: Harmonizome dataset DisGeNET Gene-Disease Associations
Set type: disease
Association: gene-disease associations curated from genetic association studies
Measurement: genetic association by data aggregation from genome-wide association and other genetic association studies

A viral infectious disease that results_in inflammation located_in spinal cord, has_material_basis_in Human T-lymphotropic virus 1, which is transmitted_by sexual contact, and transmitted_by breast feeding. The infection has_symptom spastic weakness of both legs, has_symptom muscle stiffness, has_symptom sensory disturbance, and has_symptom spasms. (Human Disease Ontology, DOID_321)

Genes (78):
CXCR2 THBS1 IFNG ERVW-1 TMED2 IFNL3 PTHLH NRSN1 IL6 IFNB1 AHI1 CTAG1B IL15 IL17A CNTN2 RELA NFKB1 CD9 VEGFA VDR HLA-DRB1 CDKN2D IL21 GATA3 KLRC1
KLRD1 TNF CDKN2A IL2RA ACAN IL10 RAB4A UCHL1 FLVCR1 HLA-C CFLAR KLRC4-KLRK1 IL6R HLA-G REG1A HLA-E PPP2R2C SELL SERPINH1 IRF4 TPPP GORASP1 KIR2DS1 CX3CR1 IL2
NCKIPSD HPRT1 IL23A CXCL10 CCL1 CCR4 KLRK1 WNK1 CD27 KIR3DL2 MMP9 FOXP3 PTPN13 CTAG1A HBZ F9 ATF7IP ZEB1 HNRNPA1 CXCR1 IL2RB TGFB1 CHP1 ISG20 SYT1
RBM45 NFKBIA IL22

Link: https://www.disgenet.org/browser/0/1/0/C0030481
